Organism: Rattus norvegicus
Source: miEAA, miRWalk GO mature

microRNAs (3):
- rno-miR-133b-3p
- rno-miR-320-3p
- rno-miR-378a-3p

microRNA set: GO0001965 g protein alpha subunit binding
